OTUD5 (Homo sapiens): relations recorded in curated interaction databases

OTUD5 interacts with ARPC3 (IntAct/HPRD) [PMID 16169070]; AURKA (BioGRID) [PMID 33669244]; BAG2 (BioGRID) [PMID 33961781]; CACYBP (IntAct/BioGRID) [PMID 19615732]; CCAR2 (BioGRID) [PMID 35913115]; CTPS2 (IntAct/BioGRID) [PMID 19615732]; DUSP13A (BioGRID) [PMID 27432908]; DUSP13B (BioGRID) [PMID 27432908]; EGLN3 (BioGRID) [PMID 26972000]; FBXO38 (BioGRID) [PMID 30804394]; FLNA (IntAct/BioGRID) [PMID 19615732]; GPX4 (IntAct/BioGRID) [PMID 19615732]; GRB2 (IntAct/BioGRID) [PMID 19615732]; GRN (IntAct/BioGRID) [PMID 26186194, 28514442, 33961781]; GYS1 (IntAct/BioGRID) [PMID 19615732]; HSPA1A (BioGRID) [PMID 33961781]; HSPA1B (BioGRID) [PMID 33961781]; HSPA2 (BioGRID) [PMID 33961781]; HSPA7 (BioGRID) [PMID 33961781]; IGBP1 (BioGRID) [PMID 22939629]; LANCL2 (IntAct/BioGRID) [PMID 19615732]; LIN28A (IntAct) [PMID 34816099]; LONRF2 (IntAct/BioGRID) [PMID 19615732]; MAD2L2 (IntAct/BioGRID) [PMID 29656893, 30022168]; MOV10 (BioGRID) [PMID 22658674].
OTUD5 interacts with NEDD8 (BioGRID) [PMID 30659753]; NONO (BioGRID) [PMID 30508113]; OTUD7A (BioGRID) [PMID 33961781]; PDCD5 (BioGRID) [PMID 25499082]; PDCD6IP (IntAct) [PMID 37219487]; PKLR (IntAct/BioGRID) [PMID 19615732]; POLR2A (BioGRID) [PMID 30508113]; POLR2B (BioGRID) [PMID 30508113]; POLR2C (BioGRID) [PMID 30508113]; PTEN (BioGRID) [PMID 35765958]; RABGEF1 (IntAct/BioGRID) [PMID 28514442, 33961781]; RNF146 (BioGRID) [PMID 32958691]; RPS27A (DIP) [PMID 22245969]; SET (IntAct/BioGRID) [PMID 19615732]; SSRP1 (BioGRID) [PMID 30508113]; STING1 (BioGRID) [PMID 32879469]; SUB1 (BioGRID) [PMID 30508113]; SUPT16H (BioGRID) [PMID 30508113]; TNFAIP3 (IntAct/BioGRID) [PMID 28514442, 33961781]; TNIP2 (BioGRID) [PMID 27609421]; TP53 (IntAct/BioGRID) [PMID 19615732, 24143256, 25499082]; TRAF3 (BioGRID/HPRD) [PMID 17991829, 24763515]; TRIM25 (BioGRID) [PMID 29117863]; TRIM35 (IntAct/BioGRID) [PMID 28514442, 33961781]; UBA52 (DIP) [PMID 22245969].
OTUD5 interacts with UBB (DIP) [PMID 22245969]; UBC (IntAct/DIP/BioGRID) [PMID 17991829, 22245969, 23827681, 28190767, 29576527, 30659753 and 3 more]; UBR5 (BioGRID) [PMID 30508113]; USP11 (IntAct/BioGRID) [PMID 19615732]; VARS1 (IntAct/BioGRID) [PMID 19615732]; YTHDC1 (BioGRID) [PMID 34048709].